stomach cancer
Homo sapiens, Harmonizome dataset GAD Gene-Disease Associations

A gastrointestinal system cancer that is located_in the stomach. (Human Disease Ontology, DOID_10534)

Set type: disease
Association: gene-disease associations curated from genetic association studies
Measurement: genetic association by data aggregation from genome-wide association and other genetic association studies

Genes (48):
- ALDH2 (aldehyde dehydrogenase 2 family member)
- APC (APC regulator of Wnt signaling pathway)
- CDH1 (cadherin 1)
- CDKN1A (cyclin dependent kinase inhibitor 1A)
- CDKN2A (cyclin dependent kinase inhibitor 2A)
- CXCL8 (C-X-C motif chemokine ligand 8)
- CYP1A1 (cytochrome P450 family 1 subfamily A member 1)
- CYP2C19 (cytochrome P450 family 2 subfamily C member 19)
- CYP2E1 (cytochrome P450 family 2 subfamily E member 1)
- DNMT3B (DNA methyltransferase 3 beta)
- EGF (epidermal growth factor)
- EGFR (epidermal growth factor receptor)
- ERBB2 (erb-b2 receptor tyrosine kinase 2)
- ERCC2 (ERCC excision repair 2, TFIIH core complex helicase subunit)
- FOLR1 (folate receptor alpha)
- GSTM1 (glutathione S-transferase mu 1)
- GSTM3 (glutathione S-transferase mu 3)
- GSTP1 (glutathione S-transferase pi 1)
- GSTT1 (glutathione S-transferase theta 1)
- HLA-DQA1 (major histocompatibility complex, class II, DQ alpha 1)
- HLA-DQB1 (major histocompatibility complex, class II, DQ beta 1)
- HLA-DRB1 (major histocompatibility complex, class II, DR beta 1)
- HSPA13 (heat shock protein family A (Hsp70) member 13)
- IL10 (interleukin 10)
- IL1B (interleukin 1 beta)
- IL1RN (interleukin 1 receptor antagonist)
- IL4 (interleukin 4)
- KLK12 (kallikrein related peptidase 12)
- KRAS (KRas proto-oncogene, GTPase)
- MGMT (O-6-methylguanine-DNA methyltransferase)
- MMP1 (matrix metallopeptidase 1)
- MMP2 (matrix metallopeptidase 2)
- MMP9 (matrix metallopeptidase 9)
- MTHFR (methylenetetrahydrofolate reductase)
- MYC (MYC proto-oncogene, bHLH transcription factor)
- MYCL (MYCL proto-oncogene, bHLH transcription factor)
- NOS2 (nitric oxide synthase 2)
- OGG1 (8-oxoguanine DNA glycosylase)
- PGC (progastricsin)
- SOD2 (superoxide dismutase 2)
- SULT1A1 (sulfotransferase family 1A member 1)
- TNF (tumor necrosis factor)
- TNFRSF10A (TNF receptor superfamily member 10a)
- TP53 (tumor protein p53)
- TP53BP2 (tumor protein p53 binding protein 2)
- TS13 (Temperature sensitivity complementation, ts13)
- TYMS (thymidylate synthetase)
- XRCC1 (X-ray repair cross complementing 1)
